Organism: Homo sapiens
Source: CellMarker 2.0
Tissue: Undefined
Condition: Colon Cancer

Marker genes (15):
- ALCAM (activated leukocyte cell adhesion molecule): reported as CD166; company (PMID ); experiment (PMID 26611661); review (PMID 19016515, 21075331, 27866420)
- ALDH1A1 (aldehyde dehydrogenase 1 family member A1): reported as ALDH1; company (PMID ); review (PMID 27866420)
- BMP: review (PMID 27866420)
- CD24 (CD24 molecule): experiment (PMID 26611661); review (PMID 27866420)
- CD44 (CD44 molecule (IN blood group)): company (PMID ); experiment (PMID 22116729, 26611661); review (PMID 19016515, 21075331, 27866420)
- CD44v6: review (PMID 27866420)
- CD66: review (PMID 27866420)
- DPP4 (dipeptidyl peptidase 4): reported as CD26; company (PMID )
- EPCAM (epithelial cell adhesion molecule): company (PMID ); experiment (PMID 26611661); review (PMID 19016515, 27866420)
- FLOT2 (flotillin 2): reported as ESA; experiment (PMID 22116729); review (PMID 21075331)
- GLI1 (GLI family zinc finger 1): company (PMID )
- LGR5 (leucine rich repeat containing G protein-coupled receptor 5): company (PMID ); review (PMID 19016515, 27866420)
- MSI1 (musashi RNA binding protein 1): review (PMID 27866420)
- Musashi-1: company (PMID )
- PROM1 (prominin 1): reported as CD133; company (PMID ); experiment (PMID 22116729, 22433494, 26611661); review (PMID 19016515, 21075331, 27866420)

Cell type: Cancer stem cell, Undefined, Colon Cancer
Papers: Stem cell markers: insights from membrane proteomics?. Proteomics 2008 (PMID 19016515) | Stem cells in normal development and cancer. Progress in molecular biology and translational science 2010 (PMID 21075331) | [Role of CD44(+)/ESA(+) in sorting colonic cancer stem cells]. Zhonghua wei chang wai ke za zhi = Chinese journal of gastrointestinal surgery 2011 (PMID 22116729) | Characterization of colon cancer cells: a functional approach characterizing CD133 as a potential stem cell marker. BMC cancer 2012 (PMID 22433494) | Novel approach to target cancer stem cells for therapy. Medical hypotheses 2015 (PMID 26611661) | Cancer stem cell-targeted therapeutics and delivery strategies. Expert opinion on drug delivery 2016 (PMID 27866420)
